Gene set: acetylcholinesterase
Species: Homo sapiens
Database: Harmonizome dataset GeneRIF Biological Term Annotations
Set type: biological term
Association: gene-biological term associations from literature-supported statements describing functions of genes
Measurement: association by literature curation

Genes (20):
ACHE, ALB, APP, BCHE, CAV1, CHAT, COLQ, CREB1, ELAVL4, MIR132, MIR212, MIR608, MTHFR, MUSK, PON1, PPP3CA, PRIMA1, PSEN1, SMAD3, TG
